# Tcf15 (transcription factor 15)

Organism: Mus musculus
Source: DoRothEA, low-confidence levels D and E
Confidence scale: A (highest, curated) to E (lowest, predicted from motifs or co-expression)

Confidence E, positive mode of regulation (177):
2310022B05Rik, A530016L24Rik, Ablim3, Adamts7, Adcy4, Adgrf5, Adra2b, Adrb1, Agap2, Aif1l, Anxa3, Arhgef15, Avpr2, Baalc, Bcl6b, Bst2, Btnl9, C2cd4c, Ca4, Cabp1, Card10, Cavin1, Cavin2, Cbfa2t3, Cbx2,
Ccdc85b, Ccdc92, Ccm2l, Cd300lg, Cd34, Cd36, Cdc42ep2, Cdh5, Cdkn1c, Cimap1d, Cldn5, Clic5, Col4a2, Col6a1, Colec11, Coro2b, Cox4i2, Cox6a2, Cox7a1, Crhbp, Cspg4, Cyyr1, Dipk2b, Dll4, Dysf,
Ecscr, Efemp2, Efhd1, Egfl7, Ehd2, Emilin3, Enpep, Esam, Exoc3l, F8, Fabp4, Fabp5, Fam162b, Fgf12, Fgfr1, Flt4, Frmd3, Fut1, Fxyd1, Gdf6, Gimap1, Gja4, Gnaz, Gng11, Gpihbp1,
Gpr4, Hacd1, Hecw2, Hic1, Higd1b, Hoxb2, Hspa12a, Hspa12b, Hspb2, Hspb6, Hyal1, Icam2, Id3, Il27ra, Itpkb, Izumo1, Jag2, Jam2, Kank3, Kdr, Kif17, Kl, Klf2, Lama4, Lims2,
Lipe, Lpl, Lrrc55, Ltf, Marchf2, Mcam, Mcrip1, Mesp1, Metrn, Mier2, Mmrn2, Msx1, Muc3a, Nes, Nherf2, Nova2, Npr1, Nrarp, Nrn1, Or51e1, Palm, Pcdh12, Pde9a, Pdgfb, Pecam1,
Pkd1l1, Pkn1, Pkn3, Plaat3, Plin4, Plvap, Pparg, Ppp1r14a, Ppp1r1a, Ramp3, Rasd2, Rasgrf2, Rasip1, Rbp4, Rbp7, Rgcc, Rgs3, Rilp, Robo4, Rras, S1pr1, Samd14, Scarf1, Scn4a, Sema3g,
Sh2d3c, Shank3, Shisa6, Slc14a1, Sox17, Sox18, Spaar, Sparcl1, St3gal3, Tamalin, Tcf7l1, Tek, Tescl, Thbs4, Tie1, Tinagl1, Tmc7, Tmem204, Tmem273, Tmem88, Tnfrsf4, Tpm2, Ushbp1, Vamp5, Vip,
Zbtb46, Zfp92
